Organism: Mus musculus
Source: miEAA, GO Annotations indirect mature

microRNAs (17):
- mmu-miR-129-5p
- mmu-miR-149-5p
- mmu-miR-1897-5p
- mmu-miR-24-3p
- mmu-miR-28b
- mmu-miR-28c
- mmu-miR-3057-5p
- mmu-miR-30e-5p
- mmu-miR-324-3p
- mmu-miR-340-5p
- mmu-miR-362-5p
- mmu-miR-425-5p
- mmu-miR-5130
- mmu-miR-541-5p
- mmu-miR-694
- mmu-miR-7b-5p
- mmu-miR-9-5p

microRNA set: glucocorticoid receptor signaling pathway (GO:0042921)
